Organism: Mus musculus
Source: Enrichr library MGI Mammalian Phenotype Level 3
Set type: genes associated with a phenotype

Genes (27):
Bits1, Bits2, Bits3, Bits4, Btts, Capsq1, Capsq2, Capsq3, Capsq4, Ffar1, Ffar4, Gnat1, Gnat3, Plcb2, Qui, Scn7a, Scon1, Scon2, Slc6a1, Soa, Tas1r1, Tas1r2, Tas1r3, Tas2r105, Trpa1,
Trpm5, Trpv1

Gene list: MP0001985 abnormal gustatory system
